# VANGL2

Organism: Homo sapiens
Source: miEAA, NPInter precursor

microRNAs (2):
- hsa-mir-196a-2
- hsa-mir-24-1
